Lanius ludovicianus: curated Gene Ontology annotations
Source: UniProt-GOA
Evidence codes: ISS sequence or structural similarity

mitochondrial inner membrane (cellular component, GO:0005743)
- MT-CYB (Cytochrome b): located in, ISS
